GO term: cholesterol-protein transferase activity
Species: Mus musculus
Database: Gene Ontology annotations
Description: Catalysis of the reaction: cholesterol + glycyl-L-cysteinyl-[protein] + H+ = [protein]-C-terminal glycyl cholesterol ester + N-terminal L-cysteinyl-[protein].
Identifier: GO:0140853
Parent terms: is a transferase activity; is a catalytic activity, acting on a protein
Aspect: molecular function
Evidence codes: IDA direct assay; ISS sequence or structural similarity

Genes annotated directly (3):
- Dhh (desert hedgehog): enables, ISS
- Ihh (Indian hedgehog): enables, ISS
- Shh (sonic hedgehog signaling molecule): enables, IDA PMID:8824192
